# neuronal ceroid lipofuscinosis 5

Organism: Homo sapiens
Source: Alliance of Genome Resources disease annotations
Evidence codes: IAGP association of genotype and phenotype; IEA electronic annotation

A neuronal ceroid lipofuscinosis that is characterized by lipopigment patterns with mixed combinations of 'granular,' 'curvilinear,' and 'fingerprint' profiles, progressive dementia, seizures, and progressive visual failure and has material basis in homozygous or compound heterozygous mutation in the CLN5 gene on chromosome 13q22.

Associated genes (1):
- CLN5 (CLN5 lysosomal BMP synthase): implicated via orthology, IEA based on Cln5 (Mmu) | implicated, IAGP

Identifier: DOID:0110728
Synonyms: CLN5; CLN5-RELATED DISORDER; neuronal ceroid lipofuscinosis 5, variable age at onset; neuronal ceroid lipofuscinosis 5 variable age of onset
Parent terms: is a autosomal recessive disease; is a neuronal ceroid lipofuscinosis
